FMN adenylyltransferase activity
Mus musculus, Gene Ontology annotations

Catalysis of the reaction: ATP + FMN = diphosphate + FAD.

Identifier: GO:0003919
Synonyms: ATP:FMN adenylyltransferase activity
Parent terms: is a adenylyltransferase activity
Aspect: molecular function
Evidence codes: IBA biological aspect of ancestor; IDA direct assay; IEA electronic annotation; ISO sequence orthology; ISS sequence or structural similarity

Genes annotated directly (1):
- Flad1 (flavin adenine dinucleotide synthetase 1): enables, IDA (occurs in cytosol) PMID:13584389; IEA; ISS; IBA; 2 more
